Organism: Caenorhabditis elegans
Source: WormBase phenotype annotations

Genes whose perturbation gives this phenotype (2):
- bpr-1: (allele) WBPaper00024241
- bpr-2: (allele) WBPaper00024241

Phenotype: bisphenol A resistant
Animals survive longer, or do not respond to the same degree as control animals under similar conditions of bisphenol A exposure.
Identifier: WBPhenotype:0002584
Parent terms: is a bisphenol A response variant
